Organism: Gallus gallus
Source: Gene Ontology annotations
Aspect: biological process
Evidence codes: IEA electronic annotation

Genes annotated directly: involved in, IEA (11):
CD36, CD3E, CDK6, DMD, EPHA1, FERMT1, JUP, PLEKHA2, PTK2B, SKAP1, UTRN

Further genes annotated to more specific terms (17):
- RIN2 (Ras and Rab interactor 2)
- PPM1F (protein phosphatase, Mg2+/Mn2+ dependent 1F)
- COL16A1 (collagen type XVI alpha 1 chain)
- FERMT2 (fermitin family member 2)
- PTPRJ (protein tyrosine phosphatase, receptor type J)
- TEK (TEK receptor tyrosine kinase)
- ITGB1BP1 (integrin subunit beta 1 binding protein 1)
- THY1 (Thy-1 cell surface antigen)
- ANKRD28 (ankyrin repeat domain 28)
- MYOC (myocilin)
- VEGFA (vascular endothelial growth factor A)
- ABL1 (ABL proto-oncogene 1, non-receptor tyrosine kinase)
- NRP1 (neuropilin 1)
- PTK2 (protein tyrosine kinase 2)
- KDR (kinase insert domain receptor)
- RAC1 (ras-related C3 botulinum toxin substrate 1 (rho family, small GTP binding protein Rac1))
- A0A8V1AFM6

GO term: positive regulation of cell-matrix adhesion
Any process that activates or increases the rate or extent of cell adhesion to an extracellular matrix.
Identifier: GO:0001954
Synonyms: up regulation of cell-matrix adhesion; up-regulation of cell-matrix adhesion; upregulation of cell-matrix adhesion
Parent terms: is a regulation of cell-matrix adhesion; is a positive regulation of cell-substrate adhesion
Regulates: positively regulates cell-matrix adhesion
Child terms with annotated genes: positive regulation of focal adhesion assembly (16); positive regulation of endothelial cell-matrix adhesion (1)
